acanthosis nigricans
Homo sapiens, Alliance of Genome Resources disease annotations

A pigmentation disease characterized by velvety, darkening of the skin usually in intertriginous areas.

Identifier: DOID:3138
Synonyms: Acanthosis Nigrican; keratosis nigricans
Parent terms: is a pigmentation disease; is a Melanosis
Child terms with annotated genes: Beare-Stevenson cutis gyrata syndrome (1); Crouzon syndrome-acanthosis nigricans syndrome (1)
Evidence codes: IAGP association of genotype and phenotype; IEP expression pattern

Associated genes (3):
- FGFR3 (fibroblast growth factor receptor 3): implicated, IAGP PMID:10377013; IAGP PMID:18583390
- SLC2A3 (solute carrier family 2 member 3): marker, IEP PMID:11436180
- TBC1D4 (TBC1 domain family member 4): implicated, IAGP PMID:19470471

Further genes annotated to more specific terms (1):
- FGFR2 (fibroblast growth factor receptor 2)
